Organism: Mus musculus
Source: miEAA, GO Annotations indirect mature

microRNAs (121):
- mmu-miR-466n-5p
- mmu-miR-302d-3p
- mmu-miR-466e-5p
- mmu-miR-125a-5p
- mmu-miR-15a-5p
- mmu-miR-221-3p
- mmu-miR-302a-3p
- mmu-miR-294-3p
- mmu-miR-466i-3p
- mmu-miR-1928
- mmu-miR-466m-3p
- mmu-miR-669c-5p
- mmu-miR-466h-5p
- mmu-miR-467f
- mmu-miR-665-3p
- mmu-miR-574-5p
- mmu-miR-15b-5p
- mmu-miR-466q
- mmu-miR-181a-5p
- mmu-miR-324-3p
- mmu-miR-362-5p
- mmu-miR-25-3p
- mmu-miR-7b-5p
- mmu-miR-291a-3p
- mmu-miR-3072-3p
- mmu-miR-669f-3p
- mmu-miR-290a-5p
- mmu-miR-3082-3p
- mmu-miR-1199-5p
- mmu-miR-500-3p
- mmu-miR-669m-5p
- mmu-miR-1264-3p
- mmu-miR-105
- mmu-miR-425-5p
- mmu-miR-195a-5p
- mmu-miR-295-3p
- mmu-miR-1907
- mmu-miR-124-3p
- mmu-miR-3074-2-3p
- mmu-miR-1950
- mmu-miR-493-3p
- mmu-miR-362-3p
- mmu-miR-3071-5p
- mmu-miR-16-5p
- mmu-miR-466j
- mmu-miR-223-3p
- mmu-miR-3089-5p
- mmu-miR-466l-5p
- mmu-miR-5119
- mmu-miR-5125
- mmu-miR-690
- mmu-miR-3473c
- mmu-miR-292a-5p
- mmu-miR-9-5p
- mmu-miR-466m-5p
- mmu-miR-615-5p
- mmu-miR-466o-3p
- mmu-miR-149-5p
- mmu-miR-1187
- mmu-miR-10a-5p
- mmu-miR-5135
- mmu-miR-804
- mmu-miR-466a-5p
- mmu-miR-1946a
- mmu-miR-3093-5p
- mmu-miR-34b-5p
- mmu-miR-546
- mmu-miR-466f-3p
- mmu-miR-17-5p
- mmu-miR-717
- mmu-miR-541-5p
- mmu-miR-3078-5p
- mmu-miR-3060-3p
- mmu-miR-495-3p
- mmu-miR-10b-5p
- mmu-miR-882
- mmu-miR-503-5p
- mmu-miR-741-3p
- mmu-miR-466d-5p
- mmu-miR-345-5p
- mmu-miR-376c-3p
- mmu-miR-377-3p
- mmu-miR-501-3p
- mmu-miR-3087-3p
- mmu-miR-329-3p
- mmu-miR-185-5p
- mmu-miR-466i-5p
- mmu-miR-3110-5p
- mmu-miR-669o-5p
- mmu-miR-1930-5p
- mmu-miR-1195
- mmu-miR-693-3p
- mmu-miR-706
- mmu-miR-466h-3p
- mmu-miR-129-5p
- mmu-miR-3473a
- mmu-miR-144-3p
- mmu-miR-24-3p
- mmu-miR-382-5p
- mmu-miR-3470b
- mmu-miR-466p-5p
- mmu-miR-208a-5p
- mmu-miR-301b-3p
- mmu-miR-210-3p
- mmu-miR-339-5p
- mmu-miR-146a-3p
- mmu-miR-1192
- mmu-miR-466k
- mmu-miR-1198-5p
- mmu-miR-664-3p
- mmu-miR-19b-3p
- mmu-miR-302b-3p
- mmu-miR-21a-5p
- mmu-miR-146a-5p
- mmu-let-7b-5p
- mmu-miR-511-3p
- mmu-miR-1953
- mmu-miR-497a-5p
- mmu-miR-322-5p
- mmu-miR-30e-5p
- mmu-miR-222-3p

microRNA set: protein K63-linked ubiquitination (GO:0070534)
